Disease: Parkinson's disease 14
Species: Danio rerio
Database: Alliance of Genome Resources disease annotations
Description: A late-onset Parkinson disease that has material basis in homozygous mutation in the PLA2G6 gene on chromosome 22q13.
Identifier: DOID:0060900
Synonyms: autosomal recessive Parkinson's disease 14; autosomal recessive Parkinson disease 14; PARK14
Parent terms: is a autosomal recessive disease; is a late onset Parkinson's disease; is a dystonia
Evidence codes: IEA electronic annotation

Associated genes (1):
- pla2g6 (phospholipase A2, group VI (cytosolic, calcium-independent)): implicated via orthology, IEA based on PLA2G6 (Hsa), Pla2g6 (Mmu), iPLA2-VIA (Dme)
